NEDD8 conjugating enzyme activity
Bos taurus, Gene Ontology annotations

Isoenergetic transfer of NEDD8 from one protein to another via the reaction X-NEDD8 + Y = Y-NEDD8 + X, where both the X-NEDD8 and Y-NEDD8 linkages are thioester bonds between the C-terminal amino acid of NEDD8 and a sulfhydryl side group of a cysteine residue.

Identifier: GO:0061654
Parent terms: is a NEDD8 transferase activity; is a ubiquitin-like protein conjugating enzyme activity
Aspect: molecular function
Evidence codes: IEA electronic annotation; ISS sequence or structural similarity

Genes annotated directly (2):
- UBE2F (ubiquitin conjugating enzyme E2 F (putative)): enables, IEA; ISS
- UBE2M (ubiquitin conjugating enzyme E2 M): enables, IEA; ISS
